cargo adaptor activity
Gallus gallus, Gene Ontology annotations

Binding directly to the structural scaffolding elements of a vesicle coat (such as clathrin or COPII), and bridging the membrane, cargo receptor, and membrane deformation machinery.

Identifier: GO:0140312
Parent terms: is a protein-macromolecule adaptor activity
Child terms with annotated genes: clathrin-cargo adaptor activity (17)
Aspect: molecular function
Evidence codes: IBA biological aspect of ancestor; IEA electronic annotation

Genes annotated directly (9):
- AP4E1 (adaptor related protein complex 4 epsilon 1 subunit): enables, IBA
- COG3 (component of oligomeric golgi complex 3): enables, IBA
- GGA3 (golgi associated, gamma adaptin ear containing, ARF binding protein 3): enables, IEA
- GOLPH3 (golgi phosphoprotein 3): enables, IBA
- GOLPH3L (golgi phosphoprotein 3 like): enables, IBA; IEA
- STON1 (stonin 1): enables, IEA
- VPS29 (VPS29 retromer complex component): contributes to, IBA
- VPS29L (VPS29 retromer complex component like): contributes to, IBA
- VPS35 (VPS35 retromer complex component): contributes to, IBA

Further genes annotated to more specific terms (16):
AP1G1 AP1M1 AP1S2 AP1S3 AP2A2 AP2B1 AP2M1 AP2S1 AP3M1 AP3M2 AP4M1 DAB2 HIP1R LDLRAP1 LOC107050649 STON2
